inner dynein arm assembly
Gallus gallus, Gene Ontology annotations

The aggregation, arrangement and bonding together of a set of components to form an axonemal dynein inner arm, an inner arm structure present on the outer doublet microtubules of ciliary and flagellar axonemes.

Identifier: GO:0036159
Synonyms: IDA assembly
Parent terms: is a axonemal dynein complex assembly
Aspect: biological process
Evidence codes: IBA biological aspect of ancestor; IEA electronic annotation

Genes annotated directly (2):
- CCDC39 (coiled-coil domain containing 39): involved in, IEA; IBA
- WDR63 (WD repeat domain 63): involved in, IBA

Genes annotated directly: involved in, IEA (6):
LRRC6, DNAAF1, PIH1D3, DNAH3, DNAH7, DNAH1

Genes annotated directly: involved in, IBA; IEA (4):
ZMYND10, DNAH12, CCDC103, DNAAF5
